GO term: 4 iron, 4 sulfur cluster binding
Species: Candida dubliniensis CD36
Database: Gene Ontology annotations
Description: Binding to a 4 iron, 4 sulfur (4Fe-4S) cluster; this cluster consists of four iron atoms, with the inorganic sulfur atoms found between the irons and acting as bridging ligands.
Identifier: GO:0051539
Synonyms: 4 Fe 4 S cluster binding; 4 iron, 4 sulphur cluster binding; 4Fe-4S cluster binding; iron-sulfur cluster 4Fe-4S binding; iron-sulphur cluster 4Fe-4S binding; tetrairon tetrasulfide cluster binding
Parent terms: is a iron-sulfur cluster binding
Aspect: molecular function
Evidence codes: IEA electronic annotation

Genes annotated directly: enables, IEA (9):
- LEU1 (3-isopropylmalate dehydratase)
- CD36_62480 (putative tRNA 4-demethylwyosine synthase)
- ACO2 (aconitate hydratase)
- FESUR1 (Fesur1p)
- LYS4 (homoaconitate hydratase)
- LAB5 (putative lipoate synthase)
- CD36_08510 (uncharacterized protein)
- ACO1 (aconitate hydratase)
- NDH51 (Ndh51p)
